Organism: Gallus gallus
Source: Gene Ontology annotations
Aspect: biological process
Evidence codes: IBA biological aspect of ancestor; IEA electronic annotation

Genes annotated directly (2):
- ADCK2 (aarF domain containing kinase 2): involved in, IEA
- PPTC7 (PTC7 protein phosphatase homolog): involved in, IBA

GO term: regulation of ubiquinone biosynthetic process
Any process that modulates the frequency, rate or extent of ubiquinone biosynthesis. Ubiquinone biosynthesis consists of the chemical reactions and pathways resulting in the formation of ubiquinone, a lipid-soluble electron-transporting coenzyme.
Identifier: GO:0010795
Parent terms: is a regulation of ketone biosynthetic process
Regulates: regulates ubiquinone biosynthetic process
Child terms with annotated genes: positive regulation of ubiquinone biosynthetic process (1)
